Steryl-sulfatase (STS)
Therapeutic Target Database, successful target

Gene: STS
Synonyms: Steryl-sulfate sulfohydrolase; Steroid sulfatase; STS; Estrone sulfatase; Arylsulfatase C; ASC
Class: Sulfuric ester hydrolase
EC number: EC 3.1.6.2
Function: Conversion of sulfated steroid precursors to estrogens during pregnancy.

Drugs by highest clinical status
Approved: Tranilast (inhibitor)
Phase 2: PGL-2001 (inhibitor); PGL-2 (inhibitor); STX-140 (inhibitor); Coumate (inhibitor)
Phase 1: STX 64 (inhibitor)
Investigative: Sulfamic acid 2-nonyl-4-oxo-4H-chromen-6-yl ester (inhibitor); Estradiol 17-O-sulfamate (inhibitor); 4-Sulfamoyloxy-benzoic acid pentyl ester (inhibitor); 4-Sulfamoyloxy-benzoic acid propyl ester (inhibitor); Sulfamic acid 3-(3-methoxy-benzoyl)-phenyl ester (inhibitor); 4-Sulfamoyloxy-benzoic acid octyl ester (inhibitor); 2-Adamantan-2-ylidenemethyl-benzooxazol-6-ol (inhibitor); 3-{3-[(aminosulfonyl)oxy]benzoyl}phenyl sulfamate (inhibitor); 3-{4-[(aminosulfonyl)oxy]benzoyl}phenyl sulfamate (inhibitor); Sulfamic acid 3-(4-methoxy-benzoyl)-phenyl ester (inhibitor); 4-Sulfamoyloxy-benzoic acid cycloheptyl ester (inhibitor); Sulfamic acid 4-(3-methoxy-benzoyl)-phenyl ester (inhibitor); Sulfamic acid 3-(3-hydroxy-benzoyl)-phenyl ester (inhibitor); 3-(4-cyclohexylthiosemicarbazono)methyl-phenol (inhibitor); 4-Sulfamoyloxy-benzoic acid nonyl ester (inhibitor); 4-Sulfamoyloxy-benzoic acid heptyl ester (inhibitor); 2-Amino-3-Oxo-4-Sulfo-Butyric Acid (inhibitor); 2-(4-cyclohexylthiosemicarbazono)methyl-phenol (inhibitor); 4-(4-cyclohexylthiosemicarbazono)methyl-phenol (inhibitor); Nortropinyl-arylsulfonylurea 3 (inhibitor); 4-{4-[(aminosulfonyl)oxy]benzoyl}phenyl sulfamate (inhibitor); Sulfamic acid 4-(2-methoxy-benzoyl)-phenyl ester (inhibitor); Sulfamic acid 4-benzoyl-phenyl ester (inhibitor); 4-Sulfamoyloxy-benzoic acid hexyl ester (inhibitor); 2-methylsulfanylestradiol 3,17-O,O-bis-sulfamate (inhibitor); MHL cyclohexylthiosemicarbazone (inhibitor); Sulfamic acid 3-benzoyl-phenyl ester (inhibitor); 2',4'-dicyanobiphenyl-4-yl sulfamate (inhibitor); Sulfamic acid 4-(2-hydroxy-benzoyl)-phenyl ester (inhibitor); 2-ethylestradiol 3,17-O,O-bis-sulfamate (inhibitor); 4-Sulfamoyloxy-benzoic acid butyl ester (inhibitor); 4-Sulfamoyloxy-benzoic acid cyclohexyl ester (inhibitor); Estradiol 3,17-O,O-bis-sulfamate (inhibitor); Sulfamic acid 3-(4-hydroxy-benzoyl)-phenyl ester (inhibitor); 4-Sulfamoyloxy-benzoic acid cyclooctyl ester (inhibitor); 4-Sulfamoyloxy-benzoic acid cyclopentyl ester (inhibitor); Benzomate (inhibitor); 3-(4-hexylthiosemicarbazono)methyl-benzoic acid (inhibitor); EMATE (inhibitor); B-Octylglucoside (inhibitor)
